Organism: Danio rerio
Source: Alliance of Genome Resources curated wild-type expression
Aspect: zebrafish anatomy

Genes expressed here (7):
- adgrg6 (adhesion G protein-coupled receptor G6): (Hatching:Long-pec, RNA in situ) PMID:19745155
- cyp19a1b (cytochrome P450 family 19 subfamily A member 1b): (Adult, RNA in situ) PMID:15474538
- gpr132b (G protein-coupled receptor 132b): (Hatching:Long-pec, RNA in situ) PMID:30139917; (Pharyngula:Prim-5, RNA in situ) PMID:30139917; 1 more
- mbpa (myelin basic protein a): (Larval:Day 5, immunohistochemistry) PMID:16581508; (Larval:Day 5, immunohistochemistry) PMID:16875686; 5 more
- mir219.1: (Adult, RNA in situ) PMID:17711588
- septin8a (septin 8a): (Adult, RNA in situ) PMID:28414113
- septin8b (septin 8b): (Adult, RNA in situ) PMID:28414113

Structure: anterior lateral line nerve
Cranial nerve which enters the brain between cranial nerves VI and VII and projects to a dorsal medullary area between cerebellum and vagal lobe. Contains afferents and sensory efferents to the anterior lateral line ganglia. From Neuroanatomy of the Zebrafish Brain.
Identifier: ZFA:0000425
Synonyms: ALLn; nervi lineae lateralis anterioris; rostral lateral line nerve
Parent terms: is a cranial nerve; is a lateral line nerve; part of anterior lateral line system
